Organism: Caenorhabditis elegans
Source: Gene Ontology annotations
Aspect: cellular component
Evidence codes: IBA biological aspect of ancestor; IDA direct assay; IEA electronic annotation

Genes annotated directly (3):
- gcna-1 (Germ cell nuclear acidic-1 protein): located in, IDA PMID:31839538
- smo-1 (Small ubiquitin-related modifier): colocalizes with, IBA
- tdpt-1 (5'-tyrosyl-DNA phosphodiesterase): located in, IEA

GO term: PML body
A class of nuclear body; they react against SP100 auto-antibodies (PML, promyelocytic leukemia); cells typically contain 10-30 PML bodies per nucleus; alterations in the localization of PML bodies occurs after viral infection.
Identifier: GO:0016605
Synonyms: ND10; PML NB; PML nuclear body
Parent terms: is a nuclear body
